Organism: Homo sapiens
Source: Rat Genome Database disease ontology annotations
Evidence codes: IAGP association of genotype and phenotype; ISO sequence orthology

Genes annotated directly (4):
- GBP2 (guanylate binding protein 2): IAGP from ClinVar
- IL12B (interleukin 12B): IAGP from ClinVar PMID:25741868
- KMT2A (lysine methyltransferase 2A): IAGP from ClinVar
- STING1 (stimulator of interferon response cGAMP interactor 1): disease progression, ISO PMID:27511736

Further genes annotated to more specific terms (31):
- FCGR2A (Fc gamma receptor IIa)
- ELN (elastin)
- HSPA1A (heat shock protein family A (Hsp70) member 1A)
- CD40 (CD40 molecule)
- HSPA1L (heat shock protein family A (Hsp70) member 1 like)
- HP (haptoglobin)
- TIMP1 (TIMP metallopeptidase inhibitor 1)
- TNF (tumor necrosis factor)
- BTNL2 (butyrophilin like 2)
- HMGB1 (high mobility group box 1)
- AGER (advanced glycosylation end-product specific receptor)
- VEGFA (vascular endothelial growth factor A)
- BLK (BLK proto-oncogene, Src family tyrosine kinase)
- SELP (selectin P)
- CCR2 (C-C motif chemokine receptor 2)
- NPPB (natriuretic peptide B)
- TLR4 (toll like receptor 4)
- CD40LG (CD40 ligand)
- ITPKC (inositol-trisphosphate 3-kinase C)
- FLT1 (fms related receptor tyrosine kinase 1)
- CCR5 (C-C motif chemokine receptor 5)
- IL18 (interleukin 18)
- CLU (clusterin)
- CRP (C-reactive protein)
- ADIPOQ (adiponectin, C1Q and collagen domain containing)
- MBL2 (mannose binding lectin 2)
- MMP9 (matrix metallopeptidase 9)
- MBL1P (mannose binding lectin 1, pseudogene)
- IL1B (interleukin 1 beta)
- IL13 (interleukin 13)
- IL4 (interleukin 4)

Disease: lymphadenitis
A lymph node disease that is characterized by an acute or chronic inflammation of one or more lymph nodes.
Identifier: DOID:1602
Synonyms: acute adenitis; acute lymphadenitis; Adenitides; Adenitis; chronic adenitis; chronic lymphadenitis
Parent terms: is a lymph node disease
Child terms with annotated genes: Kawasaki disease (31)
